GO term: negative regulation of urine volume
Species: Homo sapiens
Database: Gene Ontology annotations
Description: Any process that decreases the amount of urine excreted from the body over a unit of time.
Identifier: GO:0035811
Synonyms: decrease in urine flow; reduction of urinary volume
Parent terms: is a regulation of urine volume
Child terms with annotated genes: renal water retention (1)
Aspect: biological process
Evidence codes: IEA electronic annotation; ISS sequence or structural similarity

Genes annotated directly (3):
- ADCY6 (adenylate cyclase 6): involved in, ISS
- AVPR2 (arginine vasopressin receptor 2): involved in, IEA
- OXT (oxytocin/neurophysin I prepropeptide): involved in, IEA
